# Cancer stem cell, Esophagus, Esophageal Squamous Cell Carcinoma

Organism: Homo sapiens
Source: CellMarker 2.0
Tissue: Esophagus
Condition: Esophageal Squamous Cell Carcinoma

Marker genes (2):
- CD44 (CD44 molecule (IN blood group)): experiment (PMID 30401982)
- SOX9 (SRY-box transcription factor 9): experiment (PMID 30401982)

Papers: Unbalanced YAP-SOX9 circuit drives stemness and malignant progression in esophageal squamous cell carcinoma. Oncogene 2019 (PMID 30401982)
